peroxisome organization
Danio rerio, ZFIN single-gene phenotypes, by affected structure or process

A process that is carried out at the cellular level which results in the assembly, arrangement of constituent parts, or disassembly of a peroxisome. A peroxisome is a small, membrane-bounded organelle that uses dioxygen (O2) to oxidize organic molecules.

Identifier: GO:0007031
Synonyms: peroxisome organisation
Parent terms: is a organelle organization
Child terms with annotated genes: protein localization to peroxisome (1)
Aspect: biological process

Genes whose perturbation gives this phenotype (1):
- pex2 (peroxisomal biogenesis factor 2): (disrupted) pex2<gf1/gf1> (RW) ZDB-PUB-210522-2; (disrupted) pex2<gf2/gf2> (RW) ZDB-PUB-210522-2

Further genes annotated to more specific terms (1):
fis1
